Set: Alopecia
Species: Homo sapiens
Database: Enrichr library Jensen DISEASES
Set type: genes associated with a disease
Resource: http://diseases.jensenlab.org/

Genes (39):
KRT86, ZNF397, TOP1, MBTPS2, SHBG, SLC39A4, POMC, CRISP1, CLEC2A, DCAF17, KRT15, COL17A1, CSF3, LMNA, HTRA1, ANTXR1, KRT33B, SAT1, TXNL1, ERBB2, HR, CNFN, CD4, LIPH, EBP,
AIRE, FOXN1, ALX4, GSDMA, KRT81, RBM28, LPP, CYP27B1, RIN2, FGF7, VDR, KRT14, GJB6, HOXC13
